gon_herm_prsh_A
Caenorhabditis elegans, WormBase anatomy annotations

Anterior epithelial sheaths of proximal arms, have muscle fibers

Identifier: WBbt:0004490
Parent terms: is a gon herm prsh A

Genes expressed here (1):
- lin-12 (lin-12/Notch intracellular domain): WBPaper00002277
